# JURKAT

Organism: Homo sapiens
Source: Harmonizome dataset CCLE Cell Line Gene Expression Profiles
Set type: cell line
Association: gene-cell line associations by differential expression of gene across cell lines
Measurement: gene expression by microarray

Human T cell leukemia, established from the peripheral blood of a 14-year-old boy with acute lymphoblastic leukemia (ALL) at first relapse in 1976; often this cell line is called JM (JURKAT and JM are derived from the same patient and are sister clones), occasionally JM may be a subclone with somewhat divergent features. (BRENDA Tissue and Enzyme Source Ontology, BTO_0000661)

High expression (567):
ALDH1A2, FYB1, CD1D, C9, EPHX2, RUNX1, ZNF22-AS1, CHD1, YPEL1, CEPT1, SCAI, CARF, WDR76, DOCK3, TCERG1, SPACA9, TCF12, MSL2, MOCS1, USP44, CBX3P2, SPICE1, CDK5RAP3, SIX6, DICER1-AS1,
TSHR, KCTD19, ADAMTS17, CEP57L1, LEF1, MELTF-AS1, AP5B1, USP7, AEBP1, B3GALNT2, MTA2, GDF9, CDC25A, DCP2, CHI3L2, LIG4, WDR33, ZNF391, GLB1L3, C14orf39, TRAV17, GUCY2D, TRAV16, PEX5, ITGA4,
GID4, THYN1, RDM1, THAP2, MTRFR, CEBPE, POLR1H, GRK3, CASP2, PTP4A2, PTAR1, SSRP1, TMEM268, GPBP1L1, PROX1-AS1, CXorf65, POU6F1, CD3G, TRAV8-6, RBMX, POLG, PVRIG, HIPK1, KANSL1, FLJ38379,
LAMB2P1, NT5M, KANSL3, ITK, RSAD1, FAM76A, CD3E, ULBP1, SOCS7, TNRC6C, SOCS4, ZNF18, MYO7B, LCK, PARP16, NEDD1, MXD3, ALKBH3, USP20, C10orf88, ASF1A, ZNF554, CSRNP2, LOC100130503, SWI5,
VPS13C, TRBC2, SLC30A4, LOC100630918, LRRC36, KDM4D, MED12L, ZNF555, RAB28, FAM184A, NKX3-1, TRAC, LOC100505878, LRRC37B, ZAP70, ZNF518A, NPHS1, ZNF548, CEP63, RFX7, ZC3H12B, C9orf78, BCL11B, PGGHG, EME1,
DENND6A, SIRPG, EAF1, RPAIN, ACAP1, ADA, NEMP1, ZNF101, R3HDM1, TAF3, ZNF280D, SENP1, SYCE2, ARHGAP19, CEP85, CD2, KIF15, NEIL3, ZSCAN32, CGGBP1, COPS7B, ATAD2B, SLA, ELOVL5, CD1B,
LINC01550, TRAV13-2, MGAT4A, SH2D1A, BAP1, ZNF426, TOX, CNOT6L, NUCB2, SERINC5, CCDC15, HADH, LYRM9, ATXN3, GPR174, FAM241B, TSPAN7, ELOVL4, THEMIS, C15orf61, SNHG1, ZNF264, RBBP4, KATNBL1, ZNF510,
CD1A, ZEB1-AS1, ABHD17B, MGC16142, HNRNPH1, ZNF236, CD1E, DCAKD, ZNF518B, CDADC1, CXCR4, CCDC171, PPM1A, ACVR2B, HDAC4, RBM12B, TRAV12-3, IGIP, DIAPH1, CCDC7, S100PBP, EDEM1, HESX1, MRPL2, RORB,
MAP2K5, CYP2U1, MTHFD2, ZNF32, ARPP21, CTDSPL2, TIPRL, RASGRP1, SUGT1P3, MAPDA, ZC3H6, ZFP90, PELI2, LINC02693, GTF3C5, ZNF521, TRIM66, RAD21, RANBP9, LOC100128288, HACE1, ARIH2OS, TASOR, TIGD4, ACAD8,
OGN, APPL1, DDX25, CDT1, OARD1, GCNT4, ZNF830, PJVK, GRAP2, ZNF674, ATP6V0A2, RAD9B, ZNF738, SOX4, NCOR1, ZFP1, MAPKAPK5-AS1, LOC100132356, CD3D, FA2H, UBE3A, HAUS4, TFDP2, SIKE1, UCP1,
LOC100506844, CDKN1B, SIAH2, THAP9, MDM4, ZNF493, ZC4H2, TIGD1, PRKAB1, C20orf96, LOC100507600, DNTT, NEK1, SPINK2, S1PR3, SATB1, ZBED3, PPM1M, TM6SF1, ASGR1, ABCG1, PITPNM2, NLK, USP1, WDHD1,
PREX2, IDH2, MCF2L2, CEP57, TRAF6, KANSL1-AS1, TSLP, ZBTB44, PURG, SENP7, EXOG, RAD54L, DRAM2, AQP4-AS1, CENPV, ZNF100, KIRREL2, TLE3, C22orf39, MARF1, LOC284023, SIVA1, FAM24B, FBXL12, FBXO43,
GAS2, SEPTIN1, CSNK2A2, ZNF57, CCDC88C, EPM2AIP1, SSBP2, NUP43, ZNF22, GYPC, RAD51AP1, ZNF286A, ZBTB6, LETMD1, ZNF304, KLHDC1, FAM53B, NR2C2, NRN1, CCNB1IP1, SPNS3, SLC46A3, TCF7, NMRAL1, ATP6AP1L,
LINC00339, CIAO3, RAB33B, DCUN1D5, KLF15, RRN3P3, ARMC1, STAM, ALG10B, CEP85L, INCENP, NICN1, RAD54L2, ETV6, TCHP, TSLIG3C, EIPR1, PBRM1, MCM3AP-AS1, BUB3, PRPS2, UBE2D3, DIDO1, NUDT9P1, VPS26B,
SYNRG, CDCA7L, MYCBPAP, SEPTIN6, CRNDE, TMEM18, CHRNA3, DBT, MZT1, CFAP20, RNF38, RAF1, MYB, TXLNA, SDE2, CDCA5, ZNF287, RHOH, LCMT1, ABCB10, CRLF3, AGO4, ZGRF1, GRPEL2, FBXO39,
PPP3R1, TAF8, AGBL2, SLIT1, UBN1, ZBTB39, RAG1, FBXW2, ARF2P, ZNF445, SCAPER, MYPOP, CEP70, CHST11, LOC646214, ZNF184, CD1C, H1-10, NINL, OVGP1, PSAT1, UPF2, PDP2, RBBP5, TTTY10,
GIMAP4, GDI2, BUD13, TBC1D15, ANKRD7, TTC32, MSTN, FANCI, TRAF3IP2-AS1, FLJ37201, RFXAP, YEATS4, ZSCAN29, HAUS5, ZFAND4, ZNF599, ACTMAP, TCP11, EEF1AKMT3, CSGALNACT2, MAGEL2, PNMA2, RNF187, ASIC1, JADE3,
CAMK4, MPHOSPH9, SLA2, RBM33, RAB8B, IKZF2, SLC9B1, ZNF519, BRIP1, ZNF749, GIMAP1, NDST3, LOC100506405, LOC100506172, TBC1D32, ZNF382, BEND6, POC1A, HYCC2, ETS1, CASC15, LOC100506548, NATD1, CCDC25, YOD1,
N4BP2, COX8C, RNASEH1, CBL, DEF6, BLOC1S6, LIN52, PTCRA, RAG2, MOB1B, BUB1B, CTSG, CD5, UBASH3A, ADAMTS19, CCR8, CD247, SLC25A5-AS1, ZNRF1, ATG4C, MND1, LOC100505635, HSD17B6, SEMA4D, CSNK1A1,
ABTB3, TNFSF8, TMIGD2, ANKRD23, RPA2, TRAPPC6B, SP3, TMEM182, HIF1AN, CARHSP1, GIMAP7, ATF2, ZNF273, SKA1, LUC7L3, ITIH3, CTCF, AMZ2P1, WAC, SRPK2, PCNP, LCT, DGKE, HLTF, KNTC1,
PDE6B, PCNX4, ITM2A, EFL1, NSD2, TAS2R4, CEP104, BRCA1, GSK3B, PLCL1, RAD52, SCN11A, IGSF22, CHRNA6, CENPH, PAK2, PPIL3, RHOXF1, GKAP1, FBXO25, LZTFL1, AKAP8L, KIF21B, IP6K2, CYP2E1,
AHSA2P, MAPK8, MARCHF9, CCDC93, HHIP, CCDC14, PPP1R3B, LOC729296, LYSMD1, LINC00294, GZMA, LINC02210, CDK5RAP2, PHF6, MVB12B, MEX3C, ZNF43, PIGL, UBE2R2, MPPED2, ARIH1, KLHL28, E2F2, FAM124A, LDHAL6B,
TRIM65, ZBTB1, YPEL4, PPM1K, ZNHIT3, RHPN1-AS1, MED30, IZUMO1, UIMC1, CDNF, ELP5, LOC100128554, DMC1, CNOT10, JARID2, C21orf58, HINT1

Low expression (597):
SLC4A1 PNMT DHX32 AP1B1 GDF3 PRODH2 ADCY8 IKZF4 ADRB3 STAB2 SMAD5-AS1 ALPG LOC100506403 LOC100130502 ECI1 PLBD2 NLRP4 CTRC ELANE ZNF234 USP29 GBP4 AQP11 SOCS3 BPIFA2
ADRA2A PHTF1 ERN2 TXNRD2 CA9 EIF4E2 NSMF DES GAPDHS MEFV AMBN DDN DELE1 RIIAD1 FGF23 SHCBP1L PRSS54 MLH3 CRYBB1 TSLIG3A TBC1D29P HAO2 PRAC2 AGT CA7
SMPD3 NR2F1 ATP5MC1 CD300A NR0B2 KCNB2 CTSA ARMCX5 TMEM95 KRTAP8-1 SLC22A12 CARMN MTERF2 SCUBE3 CCPG1 ZBTB7B R3HDML TRAJ28 LOC284788 LINC03122 AVPR1B ATP6V0D1 GRM7 MTG1 APC2
CYP4F12 RIPK2 CCDC87 UGGT2 MARVELD3 SLC37A4 ABTB2 CACNA2D1 ANO7 ERI2 PLA2G2A SCGB3A1 CORIN IGFN1 MYH6 IQSEC2 CACNA1A S100A9 PIGR OR10H3 WIZ IDI2 PRSS37 NUDT9 KIRREL3
PGF BCAM CCDC33 COMMD5 MRPL54 MYL6 TMEM132D SPDEF STAC2 NOTCH4 MCFD2 BAIAP2 FATE1 KCNG2 POMT2 SPRYD4 PTPRJ MMP25 RXRA DLG2 KLK4 SFTPC TLCD1 CAPN2 CTPS2
KCNQ1DN BIRC6 HSPA5 EXD3 GOLIM4 LIM2 CCDC50 LINC01023 PHYHIPL PTPN12 PRDX4 TREML3P MSH6 PRELID2 NUAK2 CUEDC1 SAMHD1 ASCL2 PCDHB1 NGFR COA3 SSC5D XAGE3 TBC1D21 PRR23E
ZNF207 GNPTG CD209 EVI5 GEMIN6 SERPINA5 NAGLU NECTIN1 PIGW MSH2 CCDC8 NPPA FSTL4 DIP2C-AS1 IL1RN MICOS10 KCNA7 DDAH1 NAT16 S100A13 PSEN2 MUC2 MAP3K13 TTC38 RARA
C14orf180 MAP3K6 TUSC7 AHSP NPR1 POLR2L GGTA1P KCNS1 DTX3 LOC81691 VWA3A HOXC5 B3GNT7 ZNF35 PDIA3 UCN2 NGB VCP PSD2 MAPK8IP2 ZYG11B MGAT5B PES1 FGF6 FCHSD1
ARPC4 CATSPER1 ACTL8 SYT2 GJB5 NPFFR1 C10orf53 SRRM3 MTMR9LP THADA CLEC4C TSPAN31 CYP21A2 PGM5 UEVLD RPL10 CACNG4 USP5 PADI1 CLN6 GBX2 MAEA PGAP3 ZC3H7B SLC18A3
SCFD2 PDIA2 ZBTB47 H1-1 LMNA KLHL9 SLC25A13 CFAP73 DNAJB6 TMEM63B TMCO4 UBC BICDL2 CEACAM6 FRMPD4 MIR3682 PITX3 TIGD5 LINGO3 LOC100507419 F7 SKAP2 TRAV22 REM1 LINC00293
DDT MYL10 WNT9B ASB10 CYP17A1 SACK1E P2RX1 CCDC40 GAS2L3 ADHFE1 FNDC8 NUDT16 LOC143188 SLC13A5 ASMTL-AS1 POLR3H CD14 CCL13 LMTK1 IMPACT PLD2 INSL3 HOXD12 MRPL40 STPG1
ABO ZNF208 PLOD1 ZNHIT2 SHROOM1 LAMP5 UQCC3 ABCF1 LRFN2 FIS1 CTTNBP2 PDCD6 TMEM127 SNTG1 MYH13 LOC100130452 SPACA4 LINC01547 CES1P1 LMAN1L SOX6 ATOX1 CCK QRICH2 CPZ
CHCHD5 FCRL5 PALM3 C4orf54 ZBTB38 BCL2L2 CLTC SEMA6C SKIL SERPINB6 ABHD16B IL13 FKRP C20orf202 CYB561 SPRN AKT1S1 CARMIL3 CTSL SHROOM4 LOC100499194 RAB1A PTRH2 LOC100506813 PHLDB1
ESRRA RMDN2 TCIRG1 WNT10A METTL1 FAIM2 COL7A1 GPATCH2 FNDC4 PLEKHG5 VSIG2 ZSCAN16 MC1R PHPT1 PRKG1 ESYT1 MRPL51 PRB3 MORN1 DNAH3 AP3B1 LRRC71 JSRP1 NR1H4 C1QTNF2
EBNA1BP2 TMEM62 SQSTM1 GATA2 C8A CARD14 SLITRK2 RHOQ CT83 CD63 KIAA1755 CCL26 IL17RC EIF4G1 P4HA2 INGX PIR PID1 IFT74 UBD CBLC DIO3 MRTO4 ALOX12 CA4
DAB2IP CLBA1 STX1A FKBP10 SUN5 SUSD3 HNF4G MUSK PFKM LURAP1 GCNT3 NFKBIZ H1-7 HNF4A PPP1R26 SSB AK1 LYG2 MFSD1 KIF1A IFNA6 SUOX CALM2 WFDC3 FER1L5
CYBB NRXN1 FKBP6 HBB DRC8 PYCR3 ZSCAN9 ITGAD SVOP VSNL1 LINC00543 PCDHAC2 CRYBB3 FKBP2 CSDC2 CCL21 RAX SEC16B TTC9B FNDC11 LGALS3 THBS4 CDH18 PLXNB2 FZD4
B4GALT2 MYO1F CYP2A6 FGFBP1 MAGEB3 FUT7 MRPS28 PLVAP PPP1R1B NPFF LGALS2 SLC38A10 LOC100507140 PLIN5 ACTA1 LINC00308 HSPA1L TMEM59L MUC5AC RASGRF1 TNNI2 ARSB TNMD RGS3 CTRB2
NUMBL C1GALT1C1 KLF14 ACTC1 ZNF582 G0S2 MYO16 CEACAM3 CBLIF BTD RRP36 COA4 FGF16 RHCG EVX1 CHRM3 FHIP1A NACAD TRIM67 OBP2A CXCR5 ST7 LOC100505920 KRTAP3-1 KCNQ2
PRIMA1 TFB2M CACNA1D NKAPL PTH1R BCAR1 IRS4 GARIN1B CAPN13 PLOD3 GLRX2 B4GALT7 DYNLT3 PCDHA2 VPS37C PGLYRP4 GRM4 SFRP2 LOC221122 SLC36A1 KRTDAP KRT17 GLIS1 BATF2 FOXN4
DPY30 ACOT9 GPR146 PLEKHB2 INPP1 CYP51A1 LEMD1 TRAV12-2 ELOVL1 ZNRF4 GPR50 CADM3 GPR31 TMEM40 SYDE1 UBE2NL PLSCR2 METTL13 TXNDC9 PCBP1 PRPS1L1 GABRD C11orf86 ADAM15 C1QC
HPD OTUB1 LINGO2 PMM2 SLC6A18 PKLR ZC2HC1C RRS1 CFAP91 THAP10 DDO RXFP2 AGTR1 LOC339666 CLTA ATCAY LOC339166 MGST2 RTKN IPO7 OR5I1 CD80 NDUFC2 ASAP1-IT1 OR2F1
SETD6 ARHGAP18 LOC148709 ABCA17P RGS11 CES4A TRIP10 DOCK5 NKAIN1 CFAP61 OSGIN1 STK32C SEC31A SHISA4 LOC440981 INPP5J ACHE FBXO2 PAK5 IQCF6 GRAMD2B KCNH7 SH3BGRL2 SYAP1 PRRG2
SPPL2A H2AC4 LANCL2 TTC36 SCARF1 RASAL2 VXN CKMT2 S100A11 FOXI1 LRATD1 TMEM252 ATP6V1E1 ORAI3 MLIP MORC2-AS1 CHDH ADAMTS16 EPS8 CHAD TIMP1 SLC7A2
